Organism: Rattus norvegicus
Source: Rat Genome Database disease ontology annotations
Evidence codes: ISO sequence orthology; ISS sequence or structural similarity

Genes annotated directly (1):
- Cldn14 (claudin 14): ISO from OMIM; ISS from MouseDO

Disease: autosomal recessive nonsyndromic deafness 29
An autosomal recessive nonsyndromic deafness that is characterized by prelingual onset with severe to profound, stable hearing loss and has material basis in mutation in the CLDN14 gene on chromosome 21q22.
Identifier: DOID:0110487
Synonyms: autosomal recessive deafness 29; AUTOSOMAL RECESSIVE NONSYNDROMIC HEARING LOSS 29; CLDN14-RELATED CONDITION; DFNB29
Parent terms: is a autosomal recessive nonsyndromic deafness
